Organism: Mus musculus
Source: miEAA, TransmiR Transcription factors precursor

microRNAs (2):
mmu-mir-5103, mmu-mir-8105

microRNA set: Gli2
